Recurrent viral pneumonia
Homo sapiens, Human Phenotype Ontology gene annotations

Increased susceptibility to viral pneumonia, as manifested by recurrent episodes of viral pneumonias.

Identifier: HP:0033214
Parent terms: is a Recurrent viral infections; is a Recurrent pneumonia

Genes with this phenotype in their diseases (1):
- IFIH1 (interferon induced with helicase C domain 1): immunodeficiency 95 (OMIM:619773, 1/1)
